Organism: Homo sapiens
Source: Harmonizome dataset HMDB Metabolites of Enzymes
Set type: metabolite
Association: protein-metabolite associations by manual literature curation
Measurement: association by literature curation

Genes (34):
PNLIPRP1, APOA1, MTTP, P4HB, LIPA, PNPLA3, LIPG, MOGAT1, APOA5, PNLIPRP2, LIPE, APOE, DGAT1, PNLIP, MOGAT2, CETP, CES1, APOA4, LIPC, MGLL, CD36, CPT1A, LIPF, CPT2, PNPLA4,
CEL, MOGAT3, LPL, APOC3, APOB, CPT1B, DGAT2, SLC27A1, PLB1

Gene list: TG(20:1(11Z)/18:4(6Z,9Z,12Z,15Z)/18:3(6Z,9Z,12Z))
Link: http://www.hmdb.ca/metabolites/HMDB50761
